determination of ventral identity
Macaca mulatta, Gene Ontology annotations

The regionalization process that results in the determination of the identity of part of an organism or organ where those parts are of the type that occur in the ventral region. Identity is considered to be the aggregate of characteristics by which a structure is recognized.

Identifier: GO:0048264
Synonyms: determination of abaxial identity
Parent terms: is a dorsal/ventral pattern formation; part of determination of dorsal/ventral asymmetry
Aspect: biological process
Evidence codes: IBA biological aspect of ancestor

Genes annotated directly (1):
- AIDA (axin interactor, dorsalization associated): involved in, IBA
